cellular response to Thyroglobulin triiodothyronine
Homo sapiens, Gene Ontology annotations

Any process that results in a change in state or activity of a cell (in terms of movement, secretion, enzyme production, gene expression, etc.) as a result of a Thyroglobulin triiodothyronine stimulus.

Identifier: GO:1904017
Parent terms: is a cellular response to chemical stimulus; is a response to Thyroglobulin triiodothyronine
Aspect: biological process
Evidence codes: IEA electronic annotation

Genes annotated directly (1):
- INHBB (inhibin subunit beta B): involved in, IEA
